Organism: Aspergillus nidulans FGSC A4
Source: Gene Ontology annotations
Aspect: molecular function
Evidence codes: IBA biological aspect of ancestor

Genes annotated directly (1):
- ANIA_10924: enables, IBA

GO term: CC tRNA cytidylyltransferase activity
Catalysis of the reaction: a tRNA precursor + CTP = a tRNA with a 3' CC end + 2 diphosphate.
Identifier: GO:0052927
Synonyms: CC-adding tRNA nucleotidyltransferase activity; CTP:tRNA cytidylyltransferase activity
Parent terms: is a cytidylyltransferase activity; is a catalytic activity, acting on a tRNA
